Organism: Caenorhabditis elegans
Source: WormBase anatomy annotations
Further genes annotated only to more specific terms: 3942

Genes expressed here (11):
- pax-3 (Paired box protein 3 homolog): WBPaper00041419
- exo-3 (DNA-(apurinic or apyrimidinic site) endonuclease;exodeoxyribonuclease III): WBPaper00046543
- gcn-1 (TOG domain-containing protein): WBPaper00045601
- chup-1 (Cholesterol uptake protein 1): WBPaper00025129
- apn-1 (Apurinic-apyrimidinic endonuclease): WBPaper00046543
- hgrs-1 (Hepatocyte growth factor-regulated tyrosine kinase substrate): WBPaper00026641
- eel-1 (HECT-type E3 ubiquitin transferase): WBPaper00030734
- abcf-3 (ABC transporter domain-containing protein): WBPaper00045601
- oef-1 (C2H2-type domain-containing protein): WBPaper00041419
- ham-1 (Stork-head box protein ham-1): WBPaper00041419
- ser-3 (G-protein coupled receptors family 1 profile domain-containing protein): WBPaper00028562

Genes expressed here: WBPaper00026617 (47):
- msp-78 (Major sperm protein 78)
- msp-45 (Major sperm protein 19/31/40/45/50/51/53/59/61/65/81/113/142)
- msp-62
- msp-19 (Major sperm protein 19/31/40/45/50/51/53/59/61/65/81/113/142)
- msp-29
- msp-53 (Major sperm protein 19/31/40/45/50/51/53/59/61/65/81/113/142)
- msp-56 (Major sperm protein 10/36/56/76)
- msp-72
- msp-52 (pseudo)
- msp-24
- msp-60
- msp-59 (Major sperm protein 19/31/40/45/50/51/53/59/61/65/81/113/142)
- msp-152 (Major sperm protein 152)
- msp-113 (Major sperm protein 19/31/40/45/50/51/53/59/61/65/81/113/142)
- msp-51 (Major sperm protein 19/31/40/45/50/51/53/59/61/65/81/113/142)
- msp-38 (Major sperm protein 38)
- msp-33 (Major sperm protein 33)
- msp-71 (pseudo)
- msp-55 (Major sperm protein 55/57)
- msp-63 (Major sperm protein 63)
- msp-65 (Major sperm protein 19/31/40/45/50/51/53/59/61/65/81/113/142)
- msp-47
- msp-74 (MSP domain-containing protein)
- msp-40 (Major sperm protein 19/31/40/45/50/51/53/59/61/65/81/113/142)
- msp-58 (MSP domain-containing protein)
- msp-76 (Major sperm protein 10/36/56/76)
- msp-77 (Major sperm protein 77/79)
- msp-81 (Major Sperm Protein)
- msp-32 (Major sperm protein 32)
- msp-3 (Major sperm protein 3)
- msp-57 (Major sperm protein 55/57)
- msp-49 (Major sperm protein 49)
- msp-70
- msp-50 (Major sperm protein 19/31/40/45/50/51/53/59/61/65/81/113/142)
- msp-41
- msp-48
- msp-36 (Major sperm protein 10/36/56/76)
- msp-54
- msp-37 (pseudo)
- msp-142 (Major sperm protein 19/31/40/45/50/51/53/59/61/65/81/113/142)
- msp-42 (pseudo)
- msp-79 (Major sperm protein 77/79)
- msp-61
- msp-64 (Major sperm protein 19/31/40/45/50/51/53/59/61/65/81/113/142)
- msp-46
- msp-31 (Major sperm protein 19/31/40/45/50/51/53/59/61/65/81/113/142)
- msp-10 (Major sperm protein 10/36/56/76)

Structure: hermaphrodite gonad
organ in hermaphrodite animal that produces both ova and sperm.
Identifier: WBbt:0005178
Parent terms: is a gonad; is a hermaphrodite-specific
Child terms with annotated genes: spermatheca (961); anterior gonad arm (756); posterior gonad arm (571); spermathecal-uterine junction (403); uterus (1907); developing hermaphrodite gonad (18); hermaphrodite somatic gonadal cell (3467)
